Organism: Homo sapiens
Source: MSigDB 2026.2.Hs, GO biological process

Members (79):
- ADAM23 (ADAM metallopeptidase domain 23)
- AGT (angiotensinogen)
- ANK3 (ankyrin 3)
- ATP1A2 (ATPase Na+/K+ transporting subunit alpha 2)
- BIN1 (bridging integrator 1)
- CACNA1F (calcium voltage-gated channel subunit alpha1 F)
- CALCA (calcitonin related polypeptide alpha)
- CALM1 (calmodulin 1)
- CALM2 (calmodulin 2)
- CALM3 (calmodulin 3)
- CAMK2D (calcium/calmodulin dependent protein kinase II delta)
- CAV1 (caveolin 1)
- CAV3 (caveolin 3)
- CBARP (CACN subunit beta associated regulatory protein)
- COMMD1 (copper metabolism domain containing 1)
- CRBN (cereblon)
- CRHR1 (corticotropin releasing hormone receptor 1)
- EPO (erythropoietin)
- FKBP1B (FKBP prolyl isomerase 1B)
- FMR1 (fragile X messenger ribonucleoprotein 1)
- GOPC (golgi associated PDZ and coiled-coil motif containing)
- GPR35 (G protein-coupled receptor 35)
- GSTO1 (glutathione S-transferase omega 1)
- HAMP (hepcidin antimicrobial peptide)
- ISCU (iron-sulfur cluster assembly enzyme)
- KCNE1 (potassium voltage-gated channel subfamily E regulatory subunit 1)
- KCNE2 (potassium voltage-gated channel subfamily E regulatory subunit 2)
- KCNE3 (potassium voltage-gated channel subfamily E regulatory subunit 3)
- KCNE5 (potassium voltage-gated channel subfamily E regulatory subunit 5)
- KCNH2 (potassium voltage-gated channel subfamily H member 2)
- KCNQ1 (potassium voltage-gated channel subfamily Q member 1)
- KCNRG (potassium channel regulator)
- LGI1 (leucine rich glioma inactivated 1)
- MCUB (mitochondrial calcium uniporter dominant negative subunit beta)
- MIR1-1 (microRNA 1-1)
- MIR103A1 (microRNA 103a-1)
- MIR192 (microRNA 192)
- MIR200C (microRNA 200c)
- MIR208A (microRNA 208a)
- MIR208B (microRNA 208b)
- MIR212 (microRNA 212)
- MIR24-1 (microRNA 24-1)
- MIR26A1 (microRNA 26a-1)
- MIR29B1 (microRNA 29b-1)
- MIR30D (microRNA 30d)
- MIR328 (microRNA 328)
- MIR448 (microRNA 448)
- MIR499A (microRNA 499a)
- MMP9 (matrix metallopeptidase 9)
- NEDD4 (NEDD4 E3 ubiquitin protein ligase)
- NEDD4L (NEDD4 like E3 ubiquitin protein ligase)
- NOS1 (nitric oxide synthase 1)
- NTSR1 (neurotensin receptor 1)
- OSR1 (odd-skipped related transcription factor 1)
- PCSK9 (proprotein convertase subtilisin/kexin type 9)
- PLN (phospholamban)
- PPP3CA (protein phosphatase 3 catalytic subunit alpha)
- PPP3CB (protein phosphatase 3 catalytic subunit beta)
- PPP3CC (protein phosphatase 3 catalytic subunit gamma)
- PPP3R1 (protein phosphatase 3 regulatory subunit B, alpha)
- PPP3R2 (protein phosphatase 3 regulatory subunit B, beta)
- PRKCE (protein kinase C epsilon)
- RGS4 (regulator of G protein signaling 4)
- SESTD1 (SEC14 and spectrin domain containing 1)
- SLC26A5 (solute carrier family 26 member 5)
- SLC30A1 (solute carrier family 30 member 1)
- SLN (sarcolipin)
- STK39 (serine/threonine kinase 39)
- TCAF2 (TRPM8 channel associated factor 2)
- TGFB1 (transforming growth factor beta 1)
- TLR9 (toll like receptor 9)
- TMBIM6 (transmembrane BAX inhibitor motif containing 6)
- UBQLN1 (ubiquilin 1)
- UBR3 (ubiquitin protein ligase E3 component n-recognin 3)
- UCP2 (uncoupling protein 2)
- VDAC1 (voltage dependent anion channel 1)
- WWP2 (WW domain containing E3 ubiquitin protein ligase 2)
- YWHAE (tyrosine 3-monooxygenase/tryptophan 5-monooxygenase activation protein epsilon)
- YWHAQ (tyrosine 3-monooxygenase/tryptophan 5-monooxygenase activation protein theta)

Gene set: GOBP_NEGATIVE_REGULATION_OF_MONOATOMIC_ION_TRANSMEMBRANE_TRANSPORT
negative regulation of monoatomic ion transmembrane transport
Exact source: GO:0034766
